Organism: Mus musculus
Source: DIANA-TarBase v9

Targets supported by HITS-CLIP (2):
Akap13 Rock1

microRNA: mmu-miR-7688-3p
